Relations of Homo sapiens RPL30P8 in curated interaction databases, through Pathway Commons

RPL30P8 interacts with CAND1 (BioGRID) [PMID 21145461].